Transcription factor: Kat5 (K(lysine) acetyltransferase 5) (part 2 of 2)
Species: Mus musculus
Database: TFLink, small- and large-scale evidence

Targets, continued:
Tuba1a, Commd2, Ubqln4, Mgll, H2bc22, Tecpr2, Ctu2, Fcf1, Syncrip, Pskh1, Ssb, Tlk2, Mtmr9, Afg1l, Clcn3, Pcca, Aebp2, Sptlc1, Usp5, Mkrn1, Ncapd2, Med19, Ddx19b, Kin, Atad1,
Klf13, Kctd2, Rragd, Gon7, Gatd1, Rrs1, Fars2, Prdm5, Timm44, Ggps1, Rnf114, Otub2, Zfp786, Rab21, Ttc17, Zc3h13, Patz1, Yars1, Farsb, Gm29427, Zdhhc20, Slc39a7, Cyren, Calm3, Ak2,
Rsrc2, Pfn2, Tanc2, Cpeb2, Siah1a, Bscl2, Ogt, Npnt, Abhd10, Tent4a, Ipo9, Dcaf6, Prpf39, Zbtb45, Cmc4, Raly, Ift20, Zfp428, Dph3, Cog5, Nkiras1, Raf1, Rab11fip2, Polr2f, Prrc2a,
Atg14, Tchp, Elovl1, Hsp90ab1, Mapkapk3, Anapc5, Cd63, Zfp189, Rnf215, Tor1b, Rhbdd3, Tnks2, Aurkb, Gm9949, Tomm6, Cox6c, Ddx27, Ola1, Lrwd1, Cmss1, Marchf3, Dtd2, Snx12, Nceh1, Rbpj,
Ric8a, Fam222b, Elf2, Ssx2ip, Fbxo7, Mknk2, Gmppa, Zpr1, 2010109A12Rik, Dut, Large1, Zfp763, Hdgfl3, Paip2b, Bcam, Thyn1, Ccdc61, Aurkaip1, Txnl4a, Psmc1, Gm10720, Man2c1, Oard1, Prpf31, Nars2,
Sra1, Sec24a, Ttc13, Psmd3, Xrn2, Ufl1, Dus4l, Tars2, Ercc3, Pex1, Ptpn4, Thumpd2, Mrpl50, Mbd6, Ddx19a, Hexa, Rnf111, Fbxw9, Slc52a2, Gm21738, Tomm20, Noc3l, Nfs1, Prdx1, Phc2,
B9d1, Gns, Ankrd12, Zfp26, Ipo5, Mtfp1, Fbh1, Poc5, Tepsin, Ca7, Actr3b, Coq2, Wiz, Snx5, Atp6v1g2, Ucp2, Lrrfip1, Retreg2, Cdiptos, Ripk1, Tab1, Polr2j, Nup85, Timp2, Mgst3,
Tcof1, Lamc2, Dipk1a, Arl6ip6, Dym, Taf12, Add1, Mcph1, Rbm25, Baiap2, Opa1, Rmi1, Zfp451, Hacl1, Kpna6, Anp32b, Gmfb, Hectd2, Arf2, 4930519P11Rik, Tusc2, Ptges3, Itch, Crebzf, Zbtb4,
Gabpb2, Ndc1, Fbxl3, Mipep, Unc13d, Nfkbid, Mrpl1, Maoa, Psmb1, Rpl23, Armcx4, H2ac8, Ice2, Crocc, Ccnl1, Ptk2b, Nap1l4, Gopc, Txnl1, Shfl, Rnpep, Mettl15, Rreb1, Tsr1, Nt5c2,
Brd9, Vps13c, Rimklb, Lgalsl, Pisd, Kdm4d, Prmt3, Polr2h, Mcoln1, Spcs2, Rbm43, Khdrbs1, Arih1, Qrich1, Coq4, Acot8, Zbtb24, Sypl1, Ccnk, Igsf9, Pdik1l, Gm37988, Tedc1, Vamp2, Pask,
Hmbs, Gnmt, Scp2, Gna11, Tom1l1, Evc2, Rabgef1, Apaf1, Sec23b, Rpl27a, Zbtb25, Dhx35, Pstpip1, Nup88, Emc3, Zcrb1, Mcm6, Hnrnpl, Amotl2, Acbd5, Tmed7, Paxbp1, Iqcg, Ddb2, Cmtr1,
Fkbp6, Gabrb3, Sdha, Las1l, Wdr26, Huwe1, Cript, Exosc3, Bdp1, Ankrd16, Rabl6, Sorbs2, Zfp661, Eef1akmt4, Park7, Myo1c, Mad2l1, Adrm1, Fntb, Izumo2, Ppfia1, Ttll3, Rictor, Wwtr1, Sppl2b,
Usp40, Elp3, Gale, Ndor1, Fads6, Ndufa7, H3-3a, Mettl26, Pigo, Rxylt1, Rpl10l, Lonrf2, Trir, Arfrp1, Rgl1, Tent4b, Vma21, Cdca7l, Glrx5, Oip5, Fbxo48, Dpagt1, Boll, Eif2b4, Eif2b1,
Nudt8, Dcun1d5, Cdipt, Gmppb, Canx, Btbd2, Them7, Dusp1, Mrpl10, Ciao1, Naa25, Brf2, Ap3m1, Gnai2, Shisal2a, Dync2h1, Rpl15, Nek4, Lrrfip2, Trmt5, Zfp750, Pafah2, Tigd5, Syf2, Nppa,
Senp8, Ica1, Mrto4, Tmem209, Ccdc12, Nsl1, Mrpl18, Pdia4, Arid4b, Mea1, Rmnd5b, Cenpu, Emc8, Ftsj3, Ppp4r1, Gm19426, Lrrc75a, Xrcc1, Eif2s3x, Dgcr2, Tpm3, Slc12a8, Gpx4, Nup37, Uhrf1,
Memo1, Hsd17b12, Kansl1, Gjc1, Tasp1, Sc5d, Abt1, Ttll1, Derl2, Braf, Ppig, Crcp, Tgif2, Bccip, Apobec3, Anapc7, Psma3, Zc3h3, Fbxo39, Zfp981, Myo5a, Slc26a11, Pitpnc1, C8g, Cdk7,
Epm2a, Ntmt1, Ube2n, Pwwp2b, G2e3, Atp7b, Gpr45, Polr1b, Nt5c3b, Mplkip, Rps8, Ptbp1, Clcn2, Smyd3, Gsk3b, Cep85, Rad54l2, Ube2d2a, Coa8, Mrpl16, Mtmr7, Pla2g1b, Lcmt2, Btbd1, Kmt2e,
Zfand1, Psme3, Lrrc24, Atraid, Btf3l4, Eif5, Pcnx2, Nfkbib, Rad9b, Cers2, Sp4, Bbc3, Ppp1cb, Zfp868, Vps51, E2f3, Gart, U2af1l4, Gde1, Stk16, Rigi, B3gnt5, Fbxl19, Ptpn12, Xpnpep1,
Rnf135, B4galt2, Tmem9b, Shmt1, Dmtf1, P3h1, Aqp7, Trub2, Airim, Esrra, Slc68a1, Mrps17, Pik3r3, Zbtb38, Rpl11, Ptchd3, Xpo6, Rbm34, Pold1, Guk1, Tyw5, Rps5, Pax6, Tdg, Lsm3,
Trim11, Psmb2, Telo2, Pias3, Alg3, Tbc1d19, Laptm4a, Napa, Trp53bp2, Scap, Trappc2b, Aff4, Scaf4, Mdfic, Srp14, Fbxl9, Sec24b, Hnrnpul2, Cdc45, Taco1, Drap1, Eno4, Afg2a, Pds5b, Hspe1,
Gfm2, Mis12, Depdc1b, Mrpl52, Fnbp4, Mex3d, Commd6, Sall4, Ncdn, Slc35a1, Brd7, Alg10, Dapk3, Cldn12, Chst10, Snhg11, Skp1, Dbf4, Pih1d1, Timeless, Arhgef4, Cggbp1, Sec22b, Tlk1, Cnot2,
Kif2a, Snrpd3, Rps6ka4, Pcbp2, Psma1, Fbxl5, Ndufaf1, Akr1c19, Ly6g6e, Rrn3, Fam76a, Pfdn2, Grik5, Spdl1, Rbm8a, Pcf11, Adarb1, Nthl1, Inca1, Man1b1, Ddx52, Ahdc1, Dhodh, Rock1, Sgk3,
Matcap1, Dedd, Tmem131, Trim6, Mtus1, Pla2g5, Glmn, Ass1, Fyttd1, Ddx39a, Ncoa5, Trdmt1, Atn1, Hlcs, Znrf1, Rbmxl2, Nub1, Orc6, Map2k3, Prr23a3, Etf1, Ppp1r3c, Slc6a7, Fzd5, Dzip3,
Sp3, Ankrd26, Chmp4b, Rassf1, Calr, Wdr90, Arhgap12, Ino80e, Nufip2, Sucla2, Trub1, Trappc2, Ube2q2, Ca14, Xaf1, Abca17, Hgh1, Clpp, Mtnd1, Fbxw17, Lrrc45, Aldh18a1, Hnrnpa1, Nbr1, Zc3h18,
Orc2, Rnf214, Gm2381, Casd1, Sycp2, Tbc1d2, Plekhh3, Rufy1, Prss32, Hspa14, Alkbh7, Shisa6, Slc16a6, Tdp2, Cep57, Cul4b, Tomm7, Uros, Srrd, Ensa, Ephx3, Srxn1, Selenoh, Nek7, Gdf9,
Cox4i1, Cd320, Actg1, Mrps2, Trim59, Ap1g1, Eef2kmt, Pelp1, Tnip1, Hs2st1, Eef1akmt3, Ctsc, E2f2, Hes1, Trappc14, Myo18a, Sdad1, Ccdc90b, Ece1, Dab2ip, Rad51ap1, Acad8, Thoc2l, Gm5464, Kcna3,
Rplp2, Zfp524, Cd300lf, Gm10800, Slc7a6os, Rap1gds1, Hccs, Psmb4, Prkag2, Adad2, Fignl1, Zc3hav1, Rrm2, Atp5mj, Spc24, Mcrip1, Ndufb6, Vps41, Brd8, Ttl, Lztr1, Btd, Rab30, Ift25, Coq9,
Yipf3, Mrgbp, Dmac2l, Unc13b, Gtf2h3, B4galnt2, Nfrkb, Txnrd2, Cltc, Prkar2b, Cers6, Tpx2, Tsn, Tmed5, Wdr4, Tjp1, Ppp2r1a, Zfp788, Slc35e2, Rwdd1, Ptpdc1, Prr11, Tnfaip1, Cdc14a, Rbbp4,
Jmjd7, Orc5, Plk2, Fam98c, Cspp1, P4ha2, Ankrd42, Zfp111, Hypk, Ing2, Ubfd1, Fam53b, Zranb3, Smg6, Ccni, Cenpb, Aen, Zzz3, Sbno2, Trnt1, Pagr1b, Slc2a1, Mdk, Tagln2, A930004D18Rik,
Ercc5, Yeats4, Ran, Cab39, Usp1, Septin7, Gsto2, Zfp248, Xtbd1, AA474408, Ikbkb, F8, Mon1a, Ptpra, Ccng1, Caml, Dock3, Ddias, Med24, Gbe1, Cep152, Rad21, Tspan4, Ppp1r14a, Phlda3,
Ss18, Ska3, Acad9, Sdccag8, Derpc, Map9, Itpr3, Cab39l, Tm9sf4, Dnaja1, Fscn1, Mllt10, Hmgb2, Gm5148, Pycr1, Papolb, Mutyh, Tti1, Mrps10, Dusp12, Hspd1, Nsun5, Cep72, Tmppe, Epop,
Nlgn2, Zfp580, Mlh1, Ptpa, Homer1, Lrrc8a, Zfp512b, Trim32, Patj, Gfpt2, Rps6kb2, Psme1, Mre11a, Tfap2c, Ptpn3, Acox1, Srsf5, Bub3, Ubxn11, Ncapg, Nudcd1, Slc35b1, Rex1bd, Cnbp, Snapc4,
Tma16, Epb41l5, Lrch4, Pomp, Gpatch2, Uck2, Rpl12, Znrd2, Zfp950, Csnk2b, Cct6b, Adgrv1, Mettl25b, Dctn5, Socs4, Dis3l, Camta1, Uba1, Ogdh, Dguok, Ctdsp2, Mims1, Vps26b, Dnai7, Zfp672,
Ddx20, Pus1, R3hdm1, Ly6e, Acat2, Tcf25, Cbx5, Phip, Tmem43, Rab8a, Slc1a5, Zfp219, Gnal, Fbf1, Cpsf4, Ric8b, Ddx39b, Agfg1, Ppp1r15a, Acsf2, Ap4s1, Naa35, Msh5, Rnf145, Mvk,
Ywhaz, Alkbh5, Ogfod1, Tsen15, Zfp101, Smndc1, Rab18, Kif18a, Slc25a12, Atrn, Mcts1, Caap1, Icmt, Fitm2, Gemin2, Tmem101, Pccb, Sfpq, Bloc1s3, Fhod1, Adck1, Rspry1, Lsm1, Chac1, Hspa9,
Atxn2l, Supt3, Klhdc3, Mrps34, Mblac2, Cpt2, Polk, Ark2c, Arl6ip4, Wars1, Mrpl2, Maskbp3, Zfp472, Arl14ep, Zbtb9, Nr3c2, Rnf17, Hdhd2, Zfp518a, Sh3bgrl3, Cnpy4, Bloc1s1, Taf1, Nemf, Enkd1,
Usp32, Spryd4, Git2, Brca1, Pfkfb3, Atxn2, Magoh, Slc37a3, Pole4, Nudt5, Usp6nl, Nop2, Shprh, Hps1, C1d, Ankzf1, Vac14, Zfp184, Sec13, Timm10, Ash2l, Eny2, Gnaq, Zbp1, Kiz,
Dlc1, Mfsd6l, Sco1, Araf, Snhg16, Cnot12, Tigar, Gtf2f2, Copg1, Mtx1, Ints11, Hspa4, Armc8, Zfp3, Thap7, Slc19a2, Actn1, Tmem69, Irf2bp1, Atp5mc1, Atf7, Stk11, Amz1, Ntan1, Ggnbp2,
Mpc2, Klhdc4, Txndc15, Dynlt2b, Mms22l, Qki, Wee1, Pdhx, Kdm1a, Fancl, Hnrnpd, Ctnnb1, Ston1, Myl4, Naa15, Chd1, Slc35e1, Arnt, St6galnac6, Rtn4, Plekha4, Prcp, Snrpg, Ilf3, Nup35,
Pphln1, Zyx, Prr14l, Men1, Tfpt, Gnl3, Josd1, Sdf2, Evi5, Map4k1, Gm9776, Anp32e, Adamts19, Usp49, Gabrb1, Ascl4, Tor1a, Rpl36a, Kif11, Slc15a4, Sap30bp, Zfp799, Bpnt2, Ubac1, Gm20390,
Rbm19, Syt9, Ipo4, Cenpn, H2ac6, Nsun3, Morn5, Niban1, Pate2, Lekr1, Greb1, Ccdc77, Bola2, Carm1, Zfp414, Ddx50, Cfap57, Nhp2, Tektl1, Smn1, Gapdh, Ubxn6, Aagab, Pla2g6, Pemt,
Zfp11, Etfdh, Rpl28, Actb, Uxt, Stpg2, Chmp1a, Lbhd1, Vcpip1, Rpgrip1l, Cnot1, Mturn, Hnrnph1, Edem1, Gtf2f1, Sf1, Golm2, Zbtb7a, Ndufb7, Atp6v0c, Proser1, Aspscr1, Mrpl30, Elp6, Parp3,
Hmgb1, Zkscan6, Scarb1, Psmd14, Naa10, Knstrn, Fbxl20, Recql5, Myg1, Ambra1, Xrra1, Paics, Med29, Slc39a14, Tex14, Mmadhc, Spag4, Cdc42ep4, Dnajb6, Clk2, Afdn, Cxadr, Phb1, Ttc21a, Rpl13a,
Get4, Rasgrf2, Ivns1abp, Tbrg4, Sirt6, Snapc3, Gtpbp10, Mzt2, Larp4, Xkr8, Cpsf3, B4galt3, Rbm14, Hnrnpk, Rcbtb2, Syde2, Ubb, Slc35d1, Utp15, Plxnb1, Pdpk1, Racgap1, Mob1b, Lsm14a, Pars2,
Bend3, Ppfia3, Llph, Ppp1r12c, Tbc1d17, Ythdc1, Slc44a2, Cage1, Ehd4, Vav2, Psmf1, Pgap4, Mto1, Ginm1, Pdap1, Itpripl1, Polm, Qtman, Sumo2, Psma7, Rgl2, Plod3, Nfe2l1, Atp5if1, Arhgap35,
Ppp1r35, Pop7, Dicer1, Apmap, Mrm1, Brd4, Rps2, Poglut1, Mettl17, Utp23, Mdm2, Pidd1, Clptm1l, Rpl35a, Ago3, Ccn1, Lrrc8d, Clhc1, Tedc2, Cdkl3, Fus, Wbp11, Rita1, Parn, Gpaa1,
Cenpw, Uchl3, Pakap, Smg5, Lrrc51, Zmynd8, Mt-Cyb, Ppm1d, Sec14l1, Fndc4, Sin3b, Camk2g, Rps13, Mtif2, Sycp1, Map3k3, Brpf1, Lamp1, Xrcc3, Unc79, Cnot3, Sap25, Brd10, Krt16, Egf,
Ddx17, Stau1, Mrps16, 2410002F23Rik, Wapl, Ndufb9, Nup42, Zfp740, Eif1a, Vps13b, Zbtb35, Iba57, Anapc11, Bcas3, Gnb2, Cep126, Nsf, Trappc13, Tmem98, Txn2, Psen2, Ppip5k2, Zyg11a, Lpgat1, Zmym6,
Mipol1, Ddx51, Tuba1b, Pou2f1, Smc1b, Skil, Zfp267, Smarcc1, Nuf2, Slc39a6, Ninj1, Ufsp2, Abcc1, Alg2, Lrba, Zfp709, Aldh9a1, Rps19, Ppox, Ift88, Cmtr2, Shoc2, Ubap2l, Ncam1, Urb2,
Ociad1, Gimap9, Fsd1l, Utp6, Tube1, Larp1, Rabggtb, Dram2, Adcy7, Fkbp3, Atxn7l2, Abhd11, Ppil1, Spdye4b, Mcee, Coa4, Man1a, Mtcp1, Armcx5, Becn1, Ddhd2, Pura, Atp6v1h, Ccdc73, Asnsd1,
Cd164, Nin, Pfkp, Fblim1, Kmt5a, Dnajc14, Efcab7, Arid3a, Zdhhc16, Pvr, Rybp, Mtmr12, Ahcyl2, Ydjc, Lamtor2, Usp19, Iars2, Zc3h12a, Iqch, Rasa1, Sf3a3, Armc6, Ranbp2, Qpctl, Dnajc27,
Pdlim1, Top3b, Tmco1, Terf1, Slc9a1, Bcl7a, Irf9, Nup205, Atf2, Mtx3, Zdhhc24, Plpp5, Cars1, Strip2, Siral2, Zdhhc23, Apbb3, Cisd2, Ift54, Asf1a, Adk, Wdr74, Wdr35, Mtif3, Akt1s1,
Impact, Wdr46, Taf5, Pcm1, Kcnn2, Zfp105, Mrpl49, Smg8, Ube2c, Smc2, Rps18, Tmem63b, Slc75a1, Asrgl1, Nip7, Cnot6l, Mast2, Dhx8, Atp6v0a1, Tnip2, Tmem201, Exosc7, Arhgef18, Asns, Fbxo45,
Chtf8, Tfdp2, Prr3, Dbp, Nbdy, Thoc6, Prc1, Tbce, Ints14, Nop16, Rps7, Rptor, Ankra2, Fam174c, Cep57l1, Inka2, Xpot, Pkn2, Wdtc1, Pla2g15, 2310022A10Rik, Abcb10, Atp6v0a2, Nadk, Ism2,
Scamp5, Anxa6, Odf2, Zbtb2, Kctd15, Fkbp5, Ube2t, Dnaaf19, Rnf169, Agbl3, Zbtb11, Clpb, Lrrc8b, Ppp1r13l, Aida, Irf2bpl, Wdr12, Gabpb1, Ift122, Fgd6, Osgin2, Nradd, Nfyc, Nfia, Eif2ak1,
Dcaf17, Nutf2, Ubl4a, Afg3l2, Hmgcs1, Kitl, Tmem80, P4hb, Eif3j1, Acp5, Jmjd4, Prdm10, Macir, Snd1, Ndufc2, Ddx10, Dido1, Snx3, Mrpl12, Msl2, Psmg1, Slc43a2, Map2k2, Irs2, Gnai1,
Rheb, Ube3b, Zbtb1, Mettl5, Rbm15, Pogz, Zfp518b, Maco1, H2ac23, Cic, Slc25a26, Tet3, Ccdc167, Cdca4, Pcsk4, Tmem39b, Cops7a, Eprs1, Nrtn, Ubqln2, Dcaf7, Dpm1, Usp43, Akt3, H13,
Cntrob, Psmd12, Morc1, Thg1l, Dnajc7, Dpp4, Grcc10, Dmac2, Mapk11, Mapk6, Tcte2, Ppa2, Taf5l, Hdlbp, Nelfcd, Gabarapl2, Bzw2, Zfr, Crebrf, Atp5pb, Txndc11, Shc1, Ppp5c, Klc2, Tmem129,
Senp1, Ift46, Tarbp1, Asb3, Cep97, Acaca, Fabp3, Kcnt2, Pcbd2, Tgif1, Tmem219, Ip6k1, Rhot2, Trim23, Uxs1, Lipe, Sf3b1, Cep290, Limd2, Igfbp4, Trmt44, Il17rd, Srrm1, Rapgef6, Sumf2,
Fam168b, Pip4k2a, Mdm4, Fancc, Bag4, Renbp, Zfp322a, Mex3a, Fam53a, Dnai1, Rbm18, Fbxo4, Pithd1, Vcpkmt, Dhx30, Terf2, Mettl8, Atm, Surf4, Nol10, Crtc1, Mtcl2, Actr2, Pcbp3, Ppwd1,
Eif2s1, Mrps15, Ccdc146, Ap5b1, Dnmt1, Ehmt2, Frg2f1, Slc38a6, Sec11a, Klhl18, Slc25a42, Bclaf1, Rfx5, Taf8, Usp9x, Dohh, Dnajc2, Setdb2, Josd2, Dhrs11, Zfp382, Wdr89, S100pbp, Actl6a, Rps23rg1,
Rbm26, Tnfaip3, St7l, Cdc73, Fbxw7, Rdh10, Ak7, Rsl24d1, Mccc1, Psmd8, Tnpo3, Rpl9, Copg2, Eif4a2, Gnb1, Vamp1, Orai3, Rpl38, Ppp1r7, Tlcd1, Efcab14, Slx1b, Tax1bp3, Tsc2, Smg7,
Nubp1, Gtf2e1, C2, Pabpn1, Pdrg1, Opa3, Tmem25, Prpf40a, Pdzd8, Poldip2, Ncoa7, Pdhb, Myh9, Usp30, Rap1gap, Gabbr1, L3mbtl1, Ftl1, Nsun2, Fam53c, Ift140, Jmjd6, Nif3l1, Med8, Tyms,
Galk2, Eri3, Ccdc137, Mrps18a, Cdc42se2, Sfxn5, Amd1, Zbtb37, Uevld, Nsfl1c, Exosc1, Ccsap, Tmem167b, Ska2, Mlh3, Pnldc1, Snrpa, Flrt3, Ift38, Gm19345, Tex261, Srd5a3, Tmem186, Gtf3a, Zfp54,
Stk40, Sec61a2, Etfa, Trim27, 9430015G10Rik, Safb2, Xrcc6, Mrpl17, Mat2b, Mcfd2, Ccdc57, Sys1, Slc2a3, Dpy19l1, Unkl, Ube2r2, Rnls, Ing4, Rab13, Cep41, Rbm38, Ubxn2b, Cpox, Ctdp1, Syt7,
Ddx23, Ip6k2, Tacc3, Fbxo22, Napepld, Mob1a, Zfp729a, Psmg3, Rufy2, Gcc2, Tbl1xr1, U2af1, Pa2g4, Tut1, Ndufaf5, Phyhipl, Ctdnep1, Dmc1, 1700102P08Rik, Spout1, Mgat2, Eif5a, Tmem168, Gm20449, Mapkap1,
Pan3, Khsrp, Kif15, Gar1, Hars1, Sgms1, Ercc1, Plekhf2, Gnas, Noc2l, Efcab12, Gstz1, Prkar1a, Kcnip3, Abhd14a, Szt2, Iqck, Lgals7, Sbno1, Zeb1, Ttc33, Armcx1, Riok2, Ldah, Polr1a,
Supv3l1, Ccdc163, Sema6a, Slc25a27, Tmed1, Vps29, Wdr70, Hsp90aa1, Hcfc1r1, B4galt1, Smg9, Atg5, Nvl, Sec31a, Ap5m1, Pole3, Mlec, Tmem106b, Hdac4, Ep300, Lefty2, Rps6kc1, Cdc27, Uchl1, Arf6,
Phospho1, Srebf2, Zmynd12, Imp3, Rev1, Klc1, Vps54, Zbtb20, Rpp14, Ebpl, 4930550C14Rik, Ebna1bp2, Ccz1, Hectd1, Tmod3, Nisch, Elob, Med9, Pcnx4, Tmem127, Trim2, Rmnd1, Cct7, Uqcrc1, Pgbd1,
Aqr, Ddx49, Mroh8, Cptp, Elovl5, Mettl6, Rasl11b, Galnt9, Dnhd1, Ten1, Fundc2, Eif2s3y, Peli1, Smarcd2, Dyrk1b, Bmerb1, Tollip, Aldh16a1, Cops5, Cep128, Arid1a, Smu1, Fbxl18, Gm20518, Golim4,
Zbtb43, Tmsb10, Mzt1, Fxr2, Ccna2, Safb, Yju2, Dap3, Uap1l1, Rpl7, H2az1, Trpm4, Stag2, Dcun1d3, Uspl1, Nadk2, Lrsam1, Eif2ak3, Ppm1a, Man1a2, Ilk, Qtrt1, Tbc1d5, Ift172, Mtdh,
Tex264, Pfn3, Casp8ap2, Mtarc2, Dcp1b, Msl1, Bud31, Tmem87a, Ifnar2, Gpalpp1, Tsga10, Arel1, Dlx4, Nrep, Tbc1d31, Cmc1, Dclre1b, Hormad1, Ska1, Abca8b, Timm8a1, Ccnd1, Antkmt, Nme2, Pigc,
Cdip1, Acin1, Ndrg1, Mri1, Dusp3, Mlst8, Psmb7, Rpl14, Rcc2, Kat6b, Kdm8, Rpl37, Sike1, Faf1, Psma5, St3gal4, Vmn1r4, Prrt3, Rnf121, Odad4, Dpy19l4, Midn, Rtf2, Anapc16, Nme4,
Timm9, Fmnl1, Gypc, Cfap410, Kyat1, Spc25, Csnk1g3, Naa12, Ints12, Trp53rkb, Asf1b, Pacs2, Coq10b, Lonp1, Zfp335, Sphk2, Gm20422, Rac3, Zfp784, Eri1, Eaf2, Gipc2, Pnpt1, Endov, Crat,
Zscan10, Pcsk7, Ccne1, Pbrm1, Dpp7, Tnfrsf8, Pafah1b2, Wbp2, Fhip2a, Rbm39, Kyat3, Polr3h, Ythdf3, Grina, Kpna4, Acy1, Aarsd1, Saysd1, Itgb3bp, Slc20a1, Lcorl, Tut4, Utp4, H4c1, Smim19,
Slc7a4, Mpv17, Smdt1, Cdca2, Cdk5rap1, Stk31, Zfp27, Vma22, Ankrd28, Snx8, Oser1, 1810010H24Rik, Eif5b, Sart3, Mcm3, Cdc42, Golt1b, Snx11, Elp2, Pola1, Kbtbd2, Kifc1, Timm22, Spr, Palb2,
Zbtb8os, Strbp, Lsm2, Dgkh, Fbln7, Usp47, Nxf1, Nudt4, Riok3, Zfp386, N4bp2l2, Ccdc106, Tcp11, Arhgef2, Mrpl53, Rchy1, Stk10, Dzip1l, Psmc3ip, Shb, Setd5, Myef2, Sox9, Ybey, Mcf2l,
Marchf6, Hsf1, Erlec1, Ndufaf3, Zbtb21, Msto1, Spata1, Taf9, Gfpt1, Kctd10, Usp36, Hint3, Rft1, Actr1b, Tbkbp1, Stat5b, Inpp5e, Mrrf, Brd2, Gpx8, Dscc1, Fahd1, Zfp667, Polr2b, Zfp688,
Zpbp2, Senp5, Creb1, Pigg, Iscu, Dhcr7, Ubxn2a, Rbpms2, E2f7, Fbxo47, Sdhb, Cdca8, Rps9, Tfap4, Metap1d, Agps, Rpf1, Mtnap1, Slc35b4, Coa7, Xndc1, Pradc1, Efemp1, Cacna1a, Utp14b,
Abitram, Pus7, Psmd2, Mtg1, Rnh1, Tyw1, Nup50, Chek1, Dpp9, Hormad2, Pgm2, Haus6, Trmt6, Hyls1, Sfrp2, Ttc39d, Timm8b, Uqcr11, Pts, Ccnf, Unc119, Ipo13, Clcc1, Usp31, Zbtb46,
Casp2, Prep, Znrf3, Prpf40b, Ncaph2, L3mbtl2, Vangl2, Mrpl58, Atpaf2, Wdr75, Capn10, Ngly1, Ggnbp1, Agk, Zfp748, Ccdc116, Vps50, Mettl3, Rnf141, Tcf3, Tsc22d1, Pes1, Cdk5rap3, Ivd, Mtss1,
Wbp2nl, Trib1, Slc4a11, Polr2a, Sh2b3, Zcchc9, Atp5pd, Trnau1ap, Tmcc1, Srp19, Nat9, Zfx, Alg1, Dbnl, Cdc42ep3, Ppp4r3a, Preb, Psmg4, Cdkl2, Srd5a1, Txlna, Med18, Dnajc8, Rnf25, Otud1,
Kctd17, Exd2, Senp2, Crybg2, Rnpepl1, Nudt1, Pdcd5, Rai14, Ramac, Rad54b, Mrpl32, Zfp871, Cenpt, Spata33, Ggta1, Lnpk, Atg4c, Pcyt2, Mpv17l, Nol8, Cfap298, Ppp1r26, Snx17, Bcat2, Ube4a,
Rsad1, Apip, Hk1, Arhgef39, Trrap, Srm, Gm9958, Cldn7, Ndufb11, Glce, Tet2, Zfp276, Zfp263, Tesk2, Sharpin, Tmc6, Arsk, Asb6, Cox7c, Polr2l, Mettl9, Asxl1, Spag7, Ap4m1, Scamp2,
Itln1, Amfr, Kiaa0100, Arglu1, Eif1ad, Mpnd, Mtco1, Nfatc2, Ttk, Klhl10, Birc6, Tgfbr1, Esco1, Vps9d1, Pcdhgc3, Bsg, Tnpo2, Eif4e2, Wdr53, Hat1, Vhl, Gga3, Ccdc18, Tmem144, Prrg2,
Srsf11, Ncln, Clk4, Fam161a, Urm1, Crot, Gpatch2l, Parpbp, Sh3bgrl2, Piwil2, Rnf146, Mboat2, Enpp4, Oxsm, Abraxas2, Cacybp, Hnrnpf, Arhgap23, Mbd4, Slc6a6, Zfp236, Slc25a29, Ercc6l2, Hsp90b1, Spart,
Nabp2, Zfp292, Cecr2, Nrg2, Ciapin1, Gm26938, Rdh5, Zbed4, Tarbp2, Pdp2, Srsf4, CN725425, Commd10, Dock9, Zup1, Calm2, Nfx1, Tatdn1, Wdr77, Cobll1, Nfe2l2, Bak1, Hook1, Arhgap26, Tmem87b,
Amacr, Uqcc4, Fam81a, Tsfm, Phf7, Washc5, Gpatch4, Rps21, Ints10, Kxd1, Zfp207, Ralgapa1, Macroh2a2, Commd3, Ube3d, Ttc41, Cenpl, Ints2, Tmem147, Spring1, Ube2q1, Kif24, Spag9, Ddx18, Slc35h1,
Yju2b, Uqcc1, Ahsa2, Tfdp1, Rpl8, Wscd1, Kdm4a, Cr1l, Metap2, Zfp60, Zfp945, Mrpl41, Trmt2a, Caprin1, Cnot9, Ascc1, Inpp5k, Mxra8, 2700049A03Rik, Farsa, Scml4, Dnajc19, Elk4, Atad3a, Adat1,
Arfip2, Srr, Psme4, Eif4g1, Hjurp, Rap1b, Fbrsl1, Klf3, Tulp4, Xpo7, Gfer, Hars2, Ribc2, Dna2, Bcl7b, Schip1, Rxrb, Sec61b, Ube2s, Rcor2, Homez, Ppid, Uba52, Cpne1, Tasor,
Entr1, Engase, Rfx3, Hnrnpab, Pole, Tatdn3, Pard6a, Cog8, Pstk, Rps29, Hscb, Arl4a, Ptbp3, Gdap2, Cul7, Nudt21, Slc68a2, Hspa8, Marchf8, Abcb7, Tob2, Wfdc3, Exoc2, Catsperd, Pgm2l1,
Nop58, Trpc4ap, Nfu1, Tpt1, Stk11ip, Rps12, Grhl1, Dock1, Dcxr, Ndufa1, Yif1b, Nudt2, Mttp, Csnk1d, Fzd3, Asl, Zswim9, Sugt1, Tmem107, Ctnnbl1, Calm1, Diaph1, Ndufaf4, Acer2, Nckap1,
Nle1, Lmna, Tbc1d13, Ppm1f, Sox12, Plbd2, Esr2, Dpysl2, Nans, Mxi1, Psmd9, Ubxn8, Pfn1, Eif4g2, Wdr93, Cenpp, Asphd1, Triap1, Mpdu1, Rsbn1, Pomgnt1, Twnk, Fgf20, Ufsp1, Atp5f1e,
Slc30a9, Ino80b, Rps27l, Dpf1, Odad1, Aldh6a1, Nedd8, Rrp7a, Vars1, Rnf10, Ccdc6, Ppa1, Iffo1, Ggact, Mapk1ip1l, Auts2, Npsr1, Rab6a, AU041133, Krtcap2, Stx18, Rad23a, Ppp2r3c, Agpat2, Rps28,
Ap4e1, Gpatch1, Mbd5, Rnf227, Dcakd, Etfb, Phldb1, Fbxo33, Rgs19, Faap100, Cbl, Dop1a, Ap2a1, Ciz1, Adam17, Fam98b, Chrna9, Wdr43, Ppp1r37, Kif9, Adnp, Pop1, Nkrf, Septin2, Dhps,
Aldh7a1, Zswim7, Trappc11, Fsip1, Prss38, Atp13a3, Tdrd12, Lmf2, Sugct, Rars1, Dkc1, Mccc2, Shpk, Pom121, Zc3h10, Spef1l, Kansl3, Wwp1, Recql, Cbarp, Pias4, Pxmp2, Galnt2, Hps4, Slc31a2,
Pced1a, 5730522E02Rik, Bag1, Snrnp40, Fam120a, Lpl, Fip1l1, Tex22, Map3k12, BC025920, Abcg2, Dolpp1, Rpl18, Tas1r1, Zfp507, Nop56, Gdi1, Mtg2, Eif2b5, Rbm15b, Clock, Slc25a19, Nck1, Rlf, Slc23a4,
Ganc, Sugp2, Morf4l2, Dcaf13, Rfx7, Cdh1, Ulk2, Epha10, Mrps25, Mtrex, Marchf7, Dyrk2, Zfp800, Bclaf3, Mphosph9, Eed, Met, H2ac4, Sanbr, Prrc2c, Spry4, Supt4a, Acd, Cant1, Pigu,
Cfap300, Cep250, Tsr3, Atpsckmt, Tcea2, Pofut1, Ptp4a2, Mrpl28, Pdcd6ip, Ccnb2, Qser1, Tab2, Slc38a1, Hax1, Tnfrsf9, Dnajb5, Ddr1, Fbp2, Gphn, Orai2, Kcnmb4, Gtf2h1, Commd1b, Adh5, Rab3gap2,
Cpne7, Klhl22, Ajuba, Ppcs, Iqank1, Noa1, Prx, Rpp21, Ldlrad3, Fat1, G6pc3, Rps27, Ypel1, Pdcd10, Cops7b, Mettl18, Mdc1, U2af2, Tbc1d7, Acot13, Cux1, Plekhg3, Isyna1, Atic, Dgkz,
Mob2, Mcm8, Pkn3, Itfg1, Thada, Cct8, Ppfibp1, Enah, Pus3, Irak1bp1, Oxr1, Ppie, Map2k5, Vps33b, Fam168a, Psrc1, Ezr, Urb1, Irak3, Slain2, Pigx, Matr3, Tdrd5, Zfp397, Zmynd19,
Ddx25, Gucd1, Rrp15, Vma12, Atat1, Slc35b3, Cops9, Atp2b1, Gm10941, Mettl27, Mtnd2, Bcar1, Ift56, Zmym2, Dcph1, Kctd13, Zfp287, Gzf1, Gprc5c, Cmpk1, Tbc1d15, Nsun4, Csk, Suds3, Mtmr2,
Zfyve27, Acaa2, Ubr4, Sh3gl2, Rpap2, Tln1, Txndc9, Zbtb17, Aldh3a2, Cnih3, Zfp64, Tap1, Styxl1, Dzank1, Supt20, Cyp2u1, Fbxo17, Grk4, Prmt9, Ctnna3, Usp39, Commd1, Brpf3, Tmem132a, Fbxw2,
Chd9, Ap3b1, Slc37a4, Sh2b1, Fdxacb1, Gtf2a1, Jakmip3, Katnal2, Dusp6, Tma7, Kif20a, Selenok, Gnpnat1, Mrpl33, Hemk2, Aktip, Eno1
